# TG(20:3(5Z,8Z,11Z)/18:3(9Z,12Z,15Z)/20:2n6)

Organism: Homo sapiens
Source: Harmonizome dataset HMDB Metabolites of Enzymes
Set type: metabolite
Association: protein-metabolite associations by manual literature curation
Measurement: association by literature curation

Genes (34):
DGAT2, LIPE, PNPLA3, APOA5, LIPA, PLB1, LIPF, MOGAT3, SLC27A1, CD36, APOE, LIPG, CETP, MOGAT2, APOA4, APOC3, CES1, MGLL, CEL, PNLIPRP1, PNPLA4, PNLIPRP2, MOGAT1, MTTP, APOB,
LIPC, CPT1A, CPT1B, DGAT1, LPL, P4HB, APOA1, PNLIP, CPT2

Link: http://www.hmdb.ca/metabolites/HMDB51288
